Organism: Homo sapiens
Source: ChEA3 tissue library, pancreas
Content: genes co-expressed with the factor in samples of this tissue

Co-expressed genes (300):
ERG, CCL14, GIMAP6, C19orf38, C1orf162, GIMAP4, FAM107A, C1orf115, TRAK2, SASH3, GIMAP5, GIMAP7, NKG7, ARHGEF6, GYPA, EVI2B, LCP2, GVINP1, BCL6B, GIMAP1, GZMA, ZEB2, GZMH, AIF1, RASSF2,
GIMAP8, APBB1IP, GYPC, IKZF1, CD48, PHOSPHO1, FGFBP2, ARHGAP25, TBX21, LILRA1, MBNL3, ZNF366, ABI3, PIK3CG, DOCK2, CYTIP, FGR, RCSD1, CD52, NHSL2, HBA2, GZMB, SLA, PTPN22, LSP1,
CA1, RASSF3, PREX2, CALHM6, TFEC, CX3CR1, TYROBP, HCK, STK17B, GIMAP2, FCGR3A, EPB41, CYRIA, AC079325.6, GIT2, GNLY, PIK3R5, AC013264.1, MEOX2, PPP1R16B, IL16, FABP4, SSH2, KLRB1, KLRC4-KLRK1,
GPR174, DOCK8, AL078584.1, HCLS1, NCKAP1L, H4C13, TAGAP, IRF8, ZNF75A, CEACAM21, CD2, HBB, PLEK, SNX20, STK10, IPCEF1, FYB1, CLECL1, SIGLEC9, JAML, TRAT1, CASP1, DNASE1L3, H2AC16, PTPRCAP,
IFIT1B, TCP11L2, SPTA1, MOB3A, TRAF3IP3, TIPE2, MNDA, WAS, PRF1, ZNF831, SP140, NIN, THEMIS, HBA1, TNFSF8, H2BC14, CD244, TNMD, ELK4, BCL11B, CST7, TMEM71, EVI2A, FLACC1, SKAP1,
TRAC, TASL, KLF1, RP11-206L10.8, P2RY13, NFATC3, NCF4, MYO1G, UBASH3A, BCL2, GAPT, CD53, LRRK2, LCP1, APOL3, MYO1F, FNBP1, RP11-686D22.10, CLEC10A, ARHGAP31, H2AC14, RIPOR2, FLI1, FPR1, FAM78A,
AKNA, SPI1, S100A9, SHE, MATK, ARHGAP9, NFATC2, H2AC8, MEF2C, S100A12, HSPA12B, PRKCH, MPEG1, MBD2, GPR65, CD300A, SH2D1A, FCRL6, H1-3, SNCA, LY86, HBM, NCF2, SIGLEC17P, AC009950.1,
MSX2P1, CCDC69, BPGM, TRGC2, H4C6, SMAP2, FHDC1, GMFG, LILRA4, PTPRC, STAP1, CYBB, MEFV, STK4, ALAS2, GPSM3, PALMD, YY1AP1, GYPB, PYHIN1, WIPF1, GNGT2, PRKCB, IRF4, H3C11,
STX11, S100A8, EPB42, CD160, CD5L, HBG2, GBP5, PILRA, LYN, LYL1, ANP32B, RASGRP4, IRAG2, AQP9, ARHGAP15, CD180, DOK2, PRKCQ, SLAMF6, PIP4K2A, BIN2, NHERF2, AC005086.3, CD3E, MIER1,
ZCCHC7, IL18RAP, MORC3, XXBAC-BCX360G3.2, XXBAC-BPG554J19.2, IL2RB, SH2D3C, NCF1, ARHGAP30, CDYL, MKRN1, LRRC25, L3MBTL3, SIGLEC7, ARHGDIB, FAM13B, FASLG, CD247, ADGRE3, H2AC20, GAB3, AHSP, TNF, BCL2A1, NCF1B,
TRIM10, CEACAM3, BTK, FGL2, IKZF3, FCN1, PSTPIP1, TPO, MARCHF1, DOCK10, PREX1, TXLNB, ERBIN, ANO2, RP11-849F2.7, NRN1, CTB-133G6.1, TRGV8, PROK2, JCAD, CLEC7A, CCL4, CD34, NCR3, SH2D2A,
FPR2, TXK, SEPTIN6, CELF2, TBC1D31, SAMSN1, ITGA4, LRCH1, RFTN1, CLEC2B, HLA-DPB1, H2AC17, HNRNPA3P6, DTHD1, ARL11, LST1, ICAM3, BCL2L2-PABPN1, TRIM58, H2AC21, IRAK3, KLF2, IRF2, SCLT1, CCR5

Transcription factor: ZEB1 (zinc finger E-box binding homeobox 1)
